# regulation of kidney development

Organism: Homo sapiens
Source: Harmonizome dataset GO Biological Process Annotations 2015
Set type: biological process

Any process that modulates the rate, frequency or extent of kidney development. Kidney development is the process whose specific outcome is the progression of the kidney over time, from its formation to the mature structure. The kidney is an organ that filters the blood and excretes the end products of body metabolism in the form of urine. (Gene Ontology, GO_0090183)

Genes (54):
ADIPOQ, AGT, AGTR2, BASP1, BMP4, BMP7, CD24, CITED1, CTNNB1, EDNRA, EGR1, FAT4, FLCN, FOXD1, GATA3, GDNF, GREM1, HNF1B, HOXB7, IFNG, LGR4, LHX1, LIF, LIN28A, MAGED1,
MYC, NOG, OSR1, PAX2, PAX8, PDGFA, PDGFB, PDGFRB, PRKX, PROM1, RET, SERPINB7, SHH, SIX1, SIX2, SIX4, SMO, SOX8, SOX9, STAT1, TACSTD2, TGFB1, VEGFA, WNT2B, WNT4,
WNT9B, WT1, WWTR1, YAP1

Link: http://amigo.geneontology.org/amigo/term/GO:0090183
